# dendritic spine organization

Organism: Macaca mulatta
Source: Gene Ontology annotations
Aspect: biological process
Evidence codes: IEA electronic annotation

A process that is carried out at the cellular level which results in the assembly, arrangement of constituent parts, or disassembly of a dendritic spine. A dendritic spine is a specialized protrusion from a neuronal dendrite and is involved in synaptic transmission.

Genes annotated directly (2):
- LGMN (legumain): involved in, IEA
- CHRNA7 (cholinergic receptor nicotinic alpha 7 subunit): involved in, IEA

Further genes annotated to more specific terms (13):
PICK1 DOCK10 WASL SHANK3 CDC42 CTNND2 EPHB3 DLG4 SHANK1 TREM2 ZNF365 WNT7A EPHB1

Identifier: GO:0097061
Synonyms: dendritic spine organisation
Parent terms: is a postsynapse organization; is a neuron projection organization
Child terms with annotated genes: dendritic spine morphogenesis (11); dendritic spine maintenance (2)
